Compounds and their targets, Probes & Drugs
Organism: Homo sapiens

PD170036: ITK (covalent; biochemical pActivity 7.4)
PD170056: ITK (covalent; biochemical pActivity 7.47); BTK (biochemical pActivity 6.63)
PD170057: ITK (covalent; biochemical pActivity 7.49); BTK (biochemical pActivity 6.73)
PD170045: ITK (covalent; biochemical pActivity 7.51); BTK (biochemical pActivity 7.82)
PD170048: ITK (covalent; biochemical pActivity 7.6); BTK (biochemical pActivity 6.17)
PD170061: ITK (covalent; biochemical pActivity 7.6); BTK (biochemical pActivity 6.48)
PD170035: ITK (covalent; biochemical pActivity 7.64)
PD170041: ITK (covalent; biochemical pActivity 7.96); BTK (biochemical pActivity 7.35)
PD170059: ITK (covalent; biochemical pActivity 8.05); BTK (biochemical pActivity 6.86)
PD170040: ITK (covalent; biochemical pActivity 8.21)
PD170051: ITK (covalent; biochemical pActivity 8.21); BTK (biochemical pActivity 7.62)
PD170038: ITK (covalent; biochemical pActivity 8.25); BTK (biochemical pActivity 7.6)
PD170020: ITK (covalent; biochemical pActivity 8.27; cellular pActivity 8.27); BTK (cellular pActivity 8.1)
PD170060: ITK (covalent; biochemical pActivity 8.3); BTK (biochemical pActivity 7.1)
PD170049: ITK (covalent; biochemical pActivity 8.44); BTK (biochemical pActivity 7.47)
BSJ-05-37: ITK (degrader)
GNE-4997: ITK (inhibitor; biochemical pActivity 10.05)
compound 4g [PMID: 21316219]: ITK (inhibitor; biochemical pActivity 7.22)
PD139487: ITK (inhibitor; covalent; biochemical pActivity 5.99; cellular pActivity 5.87)
PD139477: ITK (inhibitor; covalent; biochemical pActivity 7.1; cellular pActivity 6.8); BTK (biochemical pActivity 8.3); KCNH2 (biochemical pActivity 5.96)
PD052894: ITPKA (biochemical pActivity 4.56)
PD128494: ITPKB (biochemical pActivity 8.05)
GNF362: ITPKC (inhibitor; biochemical pActivity 7.72); ITPKB (inhibitor; biochemical pActivity 8.05); ITPKA (inhibitor; biochemical pActivity 7.7)
ADENOPHOSTIN A: ITPR1 (activator; biochemical pActivity 8.85; cellular pActivity 8.55); ITPR2 (activator)
xestospongin C: ITPR1 (antagonist)
PD048560: ITPR1 (cellular pActivity 5.06); ITPR2 (cellular pActivity 4.5); ITPR3 (cellular pActivity 4.5)
PD182555: ITPR1 (cellular pActivity 8.68)
inositol 2,4,5-trisphosphate: ITPR2 (activator); ITPR1 (activator)
Ins(3,4,5,6)P4: ITPR3 (biochemical pActivity 6.21); ANO1 (inhibitor)
PD053093: ITPR3 (biochemical pActivity 6.22)
PD045655: ITPR3 (biochemical pActivity 6.37)
PD052892: ITPR3 (biochemical pActivity 8.21)
Zasocitinib: JAK1 (biochemical pActivity 5.3); TYK2 (inhibitor; biochemical pActivity 7.0; cellular pActivity 8.6)
PD119241: JAK1 (biochemical pActivity 5.34); JAK2 (biochemical pActivity 5.52); TYK2 (biochemical pActivity 5.92)
PD169591: JAK1 (biochemical pActivity 5.56); JAK3 (covalent; biochemical pActivity 7.12)
PD201590: JAK1 (biochemical pActivity 5.6); JAK2 (biochemical pActivity 6.33); TYK2 (cellular pActivity 7.17)
PD169590: JAK1 (biochemical pActivity 5.65); JAK2 (biochemical pActivity 6.6); JAK3 (covalent; biochemical pActivity 6.82)
PD217108: JAK1 (biochemical pActivity 5.68); JAK2 (biochemical pActivity 5.77); TYK2 (biochemical pActivity 6.1)
GS-829845: JAK1 (biochemical pActivity 5.72)
PD169568: JAK1 (biochemical pActivity 5.78); JAK3 (covalent; biochemical pActivity 7.17)
